Gene list: JARID2 20064375 ChIP-Seq MESCs Mouse
Species: Mus musculus
Database: Enrichr library ChEA 2022
Study: PMID:20064375
Set type: target genes near binding peaks of a transcription factor in ChIP experiments
Resource: https://maayanlab.cloud/chea3/

Genes (951):
Abtb2, Ccr9, Adam12, Adamts19, Adamts2, Adamts1, Adamts5, Adcy1, Adcy5, Adcy6, Adcy7, Adcy8, Adcyap1r1, Adora1, Adra1d, Adra2a, Adra2c, Adrb1, Aff2, Aff3, Agap2, Ajap1, Ak5, Aldh1a2, Alx1, Alx3,
Alx4, Amn, Ank1, Ankrd34b, Ankrd44, Anks1b, Apba1, Apba2, Apln, App, Aqp2, Aqp5, Ar, Arx, Ascl1, Ascl2, Bnc1, Astl, Astn2, Atg9b, Atoh1, Atoh8, Atp10a, Atp2b3, Atp8b1,
Atxn1, Avpr1a, B3gat2, B3gnt6, B4galnt1, Barhl1, Barhl2, Barx1, Barx2, Baz1a, Bcan, Bcl11a, Bcl11b, Bcl2, Bcor, Bdnf, Bicc1, Bmi1, Bmp1, Bmp2, Bmp6, Bmp7, Bmper, Bsx, C1ql1,
C1ql2, C1ql3, C1qtnf4, Cables1, Cabp7, Cachd1, Cacna1c, Cacna1e, Cacna1i, Cacna2d1, Cacna2d3, Cacnb2, Cacnb4, Cacng4, Cadps2, Caln1, Camk2b, Camk4, Cbfa2t3, Cbln1, Cbln2, Cbln4, Cbx4, Cbx8, Ccdc3,
Ccdc92, Ccno, Cd83, Cdc50b, Cdh11, Cdh13, Cdh2, Cdh22, Cdh23, Cdh4, Cdh6, Cdh8, Cdk5r2, Cdk8, Cdkn1c, Cdkn2c, Cdx1, Cdx2, Cebpa, Celsr2, Chat, Chd3, Chrdl2, Chrm3, Chrna4,
Chst11, Chst2, Chst5, Chst7, Chsy3, Cilp2, Cited1, Clec2l, Clic6, Clstn2, Cnih3, Cnnm1, Cnr1, Cobll1, Coch, Col12a1, Col19a1, Col27a1, Col2a1, Col4a1, Col4a2, Col8a2, Commd3, Cpeb2, Cpeb3,
Cpne2, Cpne7, Crabp1, Crhr1, Crlf1, Crtc3, Csf1, Csmd1, Ctnnd2, Cxcl12, Cxcl14, Cxcr4, Cxxc4, Cyp1b1, Cyp24a1, Cyp26a1, Cyp26b1, Cyp26c1, Dach1, Ddn, Deaf1, Dgki, Dhh, Dio3, Disc1,
Dlgap2, Dlk1, Dlk2, Dll1, Dll4, Dlx1, Dlx2, Dlx3, Dlx6, Dmbx1, Dmrt2, Dmrt3, Dmrta1, Dmrta2, Dnaja4, Dnajc22, Doc2b, Dock10, Dock8, Dpf3, Dqx1, Drd4, Drd5, Dscam, Dtx1,
Dusp15, Dusp2, Ebf1, Ebf2, Ecel1, Efna5, Egr2, Egr3, Egr4, Ehbp1, Eif5, Elfn1, Elfn2, Emilin3, Emx1, Emx2, En1, En2, Enpp1, Eomes, Nbl1, Epha5, Epha6, Epha7, Erbb4,
Espn, Esrrb, Evx1, Evx2, Eya4, Fam163a, Fam181b, Fbn1, Fbn2, Fbxl3, Fbxl8, Fbxo41, Fcrlb, Fev, Fezf2, Fgf12, Fgf16, Fgf3, Fgf5, Fgf8, Fgf9, Fgfr3, Fhdc1, Fibcd1, Fign,
Fjx1, Fli1, Flrt2, Flt1, Flt3, Fmnl1, Fndc5, Foxa1, Foxa2, Foxb1, Foxb2, Foxc1, Foxc2, Foxd1, Foxd2, Foxd4, Foxe1, Foxe3, Foxf2, Foxg1, Foxi3, Foxl1, Foxl2, Foxo6, Foxq1,
Fras1, Frat1, Frem2, Frmd4a, Frzb, Fst, Fstl4, Fut4, Fzd1, Fzd2, Fzd9, Gab2, Gabbr2, Gabra1, Gabra2, Gabra5, Gad1, Gad2, Gal3st1, Galnt14, Galnt3, Galnt6, Gas1, Gata2, Gata3,
Gata4, Gata5, Gata6, Gbx1, Gbx2, Gdf6, Gdf7, Gdnf, Gfi1, Gfra1, Gfra2, Gfra4, Ghsr, Gja3, Gjb2, Gjc2, Gjd3, Glis1, Glis3, Glrb, Gnai1, Gnal, Gnas, Gp1bb, Gp5,
Gpr101, Gpr150, Gpr176, Gpr25, Gpr27, Gpr50, Gpr88, Gprin1, Grb10, Grem1, Grid1, Grid2, Grin2a, Grin2b, Grin2d, Grm6, Grm8, Grwd1, Gsc, Gsc2, Gsg1l, Gsx1, Gsx2, Hand1, Hand2,
Hapln4, Has2, Has3, Hcn4, Hecw2, Helt, Hes5, Heyl, Hhipl1, Hic1, Hivep2, Hivep3, Hlx, Hmga2, Hmx1, Hmx2, Hmx3, Homer2, Hoxa10, Hoxa11, Hoxa13, Hoxa2, Hoxa3, Hoxa4, Hoxa5,
Hoxa6, Hoxa7, Hoxa9, Hoxb2, Hoxb3, Hoxb4, Hoxb5, Hoxb6, Hoxb7, Hoxb8, Hoxb9, Hoxc11, Hoxc12, Hoxc5, Hoxc6, Hoxc8, Hoxc9, Hoxd1, Hoxd10, Hoxd11, Hoxd12, Hoxd13, Hoxd3, Hoxd4, Hoxd8,
Hoxd9, Hr, Hrk, Hs3st2, Hs3st3a1, Hs3st3b1, Hs6st2, Hs6st3, Hsf4, Hspa2, Htr1b, Htr6, Htr7, Htra1, Htra4, Ier5, Igf2, Igf2bp2, Igfbp5, Igfbpl1, Igsf21, Ihh, Ikzf1, Ikzf3, Inhbb,
Inpp5a, Insm1, Insm2, Insrr, Iqsec3, Irf2, Irf5, Irx1, Irx2, Irx3, Irx4, Irx5, Isl1, Isl2, Itpkb, Itpripl2, Jag1, Jph2, Jph3, Kazald1, Kcna1, Kcna2, Kcna3, Kcnc1, Kcnc2,
Kcnc4, Kcnd2, Kcnd3, Kcng3, Kcnj4, Kcnk10, Kcnk12, Kcnk13, Kcnk9, Kcnma1, Kcnq5, Kcns1, Kctd1, Kctd12, Kctd8, Kdr, Kif26a, Kirrel3, Kl, Klf14, Klhl14, Klhl23, Klhl31, Mafa, Klrg2,
L3mbtl3, Lats2, Lbx1, Nrl, Lef1, Lfng, Lhfpl3, Lhx1, Lhx2, Lhx3, Lhx4, Lhx5, Lhx6, Lhx8, Lhx9, Lin7a, Lingo1, Tbx1, Lmo2, Lmo4, Lmx1a, Lmx1b, Lonrf3, Lpar3, Lrrn4,
Lrfn5, Lrp2, Lrrc7, Lrrfip1, Lrrk1, Ltb4r2, Ltk, Lyl1, Lypd1, Lypd6b, Lysmd2, Macrod1, Maf, Mafb, Maml3, Mamld1, Man1c1, Ebf3, Mcc, Mdga1, Mdga2, Megf11, Meis2, Mesp1, Mfhas1,
Mixl1, Mllt3, Mmp15, Mn1, Mnx1, Mrap2, Msx1, Msx2, Myrip, Nat8l, Nbea, Ncan, Necab2, Nefh, Nefl, Negr1, Nell1, Nell2, Nes, Neto1, Neurod2, Neurog1, Neurog2, Nexn, Nfatc1,
Nfia, Nfix, Nhlh2, Nhs, Nin, Nkd1, Nkx1-2, Nkx2-1, Nkx2-2, Nkx2-3, Nkx2-4, Nkx2-5, Nkx2-6, Nkx3-2, Nkx6-1, Nkx6-2, Nlgn1, Nog, Nol4, Npas2, Npas3, Npnt, Npr1, Npr3, Nptx1,
Nptx2, Nptxr, Nr2e1, Nr2f1, Nr2f2, Nr4a2, Nr4a3, Nr5a1, Nrg3, Nrp1, Nrp2, Nrxn1, Nrxn2, Nsg1, Nt5e, Ntn1, Ntn4, Ntng1, Ntng2, Ntrk1, Ntrk2, Nxph1, Nyx, Ocln, Olig1,
Olig2, Olig3, Onecut1, Onecut2, Onecut3, Oprd1, Osbp2, Osbpl6, Osgin1, Osmr, Osr2, Otp, Otud7a, Otx1, Ovol1, Ovol2, Oxt, Oxtr, Pank4, Pappa, Paqr9, Pard3b, Parp12, Parp8, Pax1,
Pax2, Pax3, Pax5, Pax6, Pax7, Pax8, Pax9, Pcdh1, Pcdh10, Pcdh17, Pcdh19, Pcdh7, Pcdh8, Pcdha1, Pcdha10, Pcdha11, Pcdha12, Pcdha2, Pcdha3, Pcdha4, Pcdha5, Pcdha6, Pcdha7, Pcdha8, Pcdha9,
Pcdhac1, Pcdhac2, Pde10a, Pde3a, Pde3b, Pde8b, Pdgfra, Pdzrn3, Peli2, Pfdn4, Pgr, Phox2b, Phpt1, Pitpnm3, Pitx1, Pitx2, Pkib, Pknox2, Pkp1, Plcb2, Plcg2, Plcl1, Plcl2, Pld5, Plekha2,
Plekhg3, Plxna4, Plxnc1, Plxnd1, Popdc3, Pou3f1, Pou3f2, Pou3f3, Pou4f1, Pou4f2, Pparg, Ppm1h, Ppm1l, Ppp1r14c, Ppp1r1b, Ppp1r3d, Ppp1r9b, Ppp2r2c, Prdm12, Prdm13, Prdm16, Prdm6, Prex2, Prickle1, Prkd1,
Prkg1, Prkg2, Rax, Prmt8, Prok2, Prox1, Prr16, Prr18, Prrx1, Prss12, Prtg, Psd, Ptf1a, Ptger3, Ptger4, Pthlh, Ptprd, Ptprm, Ptprt, Ptpru, Ptx3, Rab11fip4, Rab3ip, Ralyl, Rasd2,
Rasef, Rasgef1c, Rasgrf1, Rassf5, Reln, Ret, Rftn1, Rgl1, Rgs10, Rgs6, Rgs7bp, Rhbdl3, Rhobtb1, Rims1, Cck, Ripk4, Ripply2, Rnf150, Rnf220, Rprml, Rspo1, Rspo3, Rtn4r, Rtn4rl1, Rtn4rl2,
Runx1t1, Runx2, Runx3, Ryr1, S1pr5, Sall3, Samd5, Sarm1, Satb1, Satb2, Scara3, Scarf2, Scn4b, Scn8a, Scrt1, Scube2, Sdk2, Sema3d, Sema5b, Sema6a, Sez6l, Sfi1, Sfrp1, Sfrp5, Sftpc, Sp5,
Sgcz, Sgk3, Sgpp1, Sh3pxd2a, Sh3rf3, Shc3, She, Shh, Shisa3, Shox2, Shroom1, Siah2, Sidt1, Siglec15, Sim1, Sim2, Six2, Six3, Six6, Slc16a2, Slc18a3, Slc1a2, Slc22a23, Slc24a2, Slc24a4,
Slc25a21, Slc26a4, Slc2a13, Slc30a3, Slc32a1, Slc35d3, Slc39a8, Slc41a2, Slc43a1, Slc44a5, Slc4a4, Slc6a11, Slc6a2, Slc6a4, Slc7a2, Slc8a1, Slc8a3, Slc9a2, Slco3a1, Slit2, Slit3, Slitrk5, Smad9, Smarca2, Smarcd3,
Smg6, Snap91, Snph, Sntb1, Sobp, Sorcs1, Sorcs3, Sos2, Sost, Sox1, Sox17, Sox18, Sox21, Sox3, Sox6, Sox7, Sox9, Sp8, Sp9, Speg, Sphk1, Spock1, Spon1, Ssbp2, Sstr1,
Sstr4, St3gal6, St6gal2, St8sia2, St8sia6, Stk39, Stxbp6, Syt10, Syt12, Syt6, Tacstd2, Tal1, Tank, Tbc1d1, Tbc1d2, Tbc1d4, Tbr1, Tbx15, Tbx18, Tbx2, Tbx20, Tbx21, Tbx4, Tdrd6, Tesc,
Tgfb2, Tgfbr3, Thrb, Tll1, Tlx1, Tlx2, Tlx3, Tmcc3, Tmeff2, Tmem132d, Tmem132e, Tmem163, Tmem171, Tmem54, Tmem59l, Tmtc1, Tnfaip2, Tnfrsf11a, Tnfsf11, Tpm1, Trhde, Trim47, Trio, Trpc3, Tshz1,
Tshz3, Tspan18, Tspan5, Twist1, Twist2, Ubd, Unc5b, Unc5c, Uncx, Vash2, Vav3, Vax1, Vax2, Veph1, Vgll2, Vstm2b, Vsx1, Vwa2, Vwc2, Wnk2, Wnt1, Wnt10a, Wnt10b, Wnt11, Wnt2b,
Wnt3a, Wnt5a, Wnt5b, Wnt6, Wnt7a, Wnt7b, Wnt8b, Wnt9b, Wscd1, Wscd2, Wt1, Zbtb16, Zbtb7c, Zdhhc14, Zeb2, Zfhx4, Zfpm1, Zfpm2, Zhx2, Zic1, Zic2, Zic4, Zic5, Zmiz1
